Organism: Homo sapiens
Source: miEAA, NPInter precursor

microRNAs (2):
hsa-mir-148a, hsa-mir-148b

microRNA set: DAD1
